Organism: Homo sapiens
Source: Enrichr library Rummagene signatures
Set type: gene sets mined from supplementary tables of open-access papers
Resource: https://rummagene.com/

Labelled up (55):
LIPA, SSC5D, KIAA1217, NOP56, EIF3K, ZDHHC12, CERS4, CNP, EVPL, PCDH18, BDH1, POLD1, MT-ND3, DDX41, RPS21, MANSC1, ZNF394, DENND4B, SPTAN1, AP3M1, SLC14A1, YIPF3, MYBBP1A, EIF4A3, ADAMTS6,
PHB2, SREBF1, PNPLA6, ABCC1, WBP1, MLX, H6PD, RHPN1, TLE3, CELSR2, PLEC, DZANK1, SFXN2, CHRD, HOXD10, COL5A1, RSL1D1, P4HTM, PFAS, LTBP4, RNF145, STARD5, RAB3A, TERF2IP, MYBPC2,
PRUNE1, ABCA1, CRABP2, PLD3, GAA

Set: PMC9763427-41598 2022 24790 MOESM4 ESM.xlsx-Up cAMP And Down Antigest-Unnamed 1
Study: PMC9763427
